Organism: Homo sapiens
Source: miEAA, GO Annotations indirect mature

microRNAs (153):
hsa-miR-590-3p, hsa-miR-3677-5p, hsa-miR-1227-3p, hsa-miR-181a-5p, hsa-miR-24-3p, hsa-miR-338-3p, hsa-miR-30a-3p, hsa-miR-188-5p, hsa-miR-382-5p, hsa-miR-5701, hsa-miR-541-3p, hsa-miR-155-5p, hsa-miR-421, hsa-miR-92b-3p, hsa-miR-3689f, hsa-miR-328-3p, hsa-miR-3689b-5p, hsa-miR-3689a-5p, hsa-miR-5683, hsa-miR-3688-3p, hsa-miR-375-3p, hsa-miR-196a-5p, hsa-miR-651-3p, hsa-miR-205-5p, hsa-miR-181c-5p,
hsa-miR-3916, hsa-miR-5006-3p, hsa-miR-4794, hsa-miR-181d-5p, hsa-miR-4786-3p, hsa-miR-32-5p, hsa-miR-1238-5p, hsa-miR-8081, hsa-miR-193b-3p, hsa-miR-4784, hsa-miR-6858-5p, hsa-miR-2467-3p, hsa-miR-6739-3p, hsa-miR-4694-3p, hsa-miR-1251-3p, hsa-miR-762, hsa-miR-576-3p, hsa-miR-6828-5p, hsa-miR-3150b-3p, hsa-miR-3689e, hsa-miR-5680, hsa-miR-125b-5p, hsa-miR-3978, hsa-miR-4775, hsa-miR-3124-3p,
hsa-miR-181b-5p, hsa-miR-615-3p, hsa-miR-3120-3p, hsa-miR-652-3p, hsa-miR-545-5p, hsa-miR-5001-5p, hsa-miR-6853-3p, hsa-miR-124-3p, hsa-miR-1260b, hsa-miR-1587, hsa-miR-5586-5p, hsa-miR-4741, hsa-miR-4701-5p, hsa-miR-551b-5p, hsa-miR-5589-3p, hsa-miR-3678-3p, hsa-miR-4658, hsa-miR-3620-5p, hsa-miR-3158-5p, hsa-miR-3680-3p, hsa-miR-3668, hsa-miR-3665, hsa-miR-548e-5p, hsa-miR-9-5p, hsa-miR-6756-5p,
hsa-miR-7849-3p, hsa-miR-4755-5p, hsa-miR-4802-3p, hsa-miR-6766-5p, hsa-miR-4715-3p, hsa-miR-1228-3p, hsa-miR-499a-3p, hsa-miR-3659, hsa-miR-98-5p, hsa-miR-582-5p, hsa-miR-4446-5p, hsa-miR-122-5p, hsa-miR-4476, hsa-miR-6804-3p, hsa-miR-5693, hsa-miR-192-5p, hsa-miR-4666b, hsa-miR-651-5p, hsa-miR-3065-3p, hsa-miR-3919, hsa-miR-26b-5p, hsa-miR-4735-5p, hsa-miR-4689, hsa-miR-191-5p, hsa-miR-5007-3p,
hsa-miR-6804-5p, hsa-miR-15b-5p, hsa-miR-6876-5p, hsa-miR-6790-5p, hsa-miR-27b-3p, hsa-miR-657, hsa-miR-3117-3p, hsa-miR-3148, hsa-miR-6829-5p, hsa-miR-410-3p, hsa-miR-4435, hsa-miR-4679, hsa-miR-6079, hsa-miR-16-5p, hsa-miR-4489, hsa-miR-185-3p, hsa-miR-195-5p, hsa-miR-4492, hsa-miR-4675, hsa-miR-4498, hsa-miR-4255, hsa-miR-101-3p, hsa-miR-4530, hsa-miR-6866-3p, hsa-miR-5011-3p,
hsa-miR-574-5p, hsa-miR-654-5p, hsa-miR-144-3p, hsa-miR-27a-3p, hsa-miR-92a-3p, hsa-miR-1206, hsa-miR-15a-5p, hsa-miR-664a-5p, hsa-miR-29b-2-5p, hsa-miR-423-5p, hsa-miR-513a-5p, hsa-miR-4758-5p, hsa-miR-598-3p, hsa-miR-4283, hsa-miR-30c-2-3p, hsa-miR-452-3p, hsa-miR-3194-5p, hsa-miR-4656, hsa-miR-671-5p, hsa-miR-1205, hsa-miR-4537, hsa-miR-124-5p, hsa-miR-4731-5p, hsa-miR-4717-3p, hsa-miR-6790-3p,
hsa-miR-7852-3p, hsa-miR-4756-3p, hsa-miR-26a-5p

microRNA set: basic amino acid transmembrane transporter activity (GO:0015174)
